PMC2905036__F2
Homo sapiens, Harmonizome dataset PFOCR Pathway Figure Associations 2024

Schematic diagram depicting the proposed role of bone morphogenetic protein (BMP) signaling pathway, HJV, HFE, and TFR2 in iron sensing and hepcidin regulation in the liver (Pathway Figure Optical Character Recognition, )

Study: PMC2905036
Link: https://pfocr.wikipathways.org/figures/PMC2905036__F2.html
Set type: pathway
Association: protein-pathway associations extracted from figures in published literature
Measurement: association by literature curation

Genes (8):
BMP6 HJV SMAD1 TMPRSS6 SMAD4 TFR2 HFE SMAD5
